Organism: Mus musculus
Source: Mouse Genome Informatics, Mammalian Phenotype annotations of single-gene genotypes

Genes whose perturbation gives this phenotype (3):
- Nr4a2 (nuclear receptor subfamily 4, group A, member 2): Nr4a2<tm1Omc>/Nr4a2<tm1Omc> PMID:9520484
- Kif2a (kinesin family member 2A): Kif2a<tm1Noh>/Kif2a<tm1Noh> PMID:12887924
- Tmem67 (transmembrane protein 67): Tmem67<tm1Dgen>/Tmem67<tm1Dgen> PMID:23283079

Further genes annotated to more specific terms (2):
Hipk2, Pou4f1

Phenotype: abnormal tegmentum morphology
any structural anomaly of the floor of the midbrain which extends from the substantia nigra to the level of the cerebral aqueduct
Identifier: MP:0006100
Synonyms: abnormal mesencephalic tegmentum morphology
Parent terms: is a abnormal midbrain morphology
Child terms with annotated genes: decreased tegmentum size (1); abnormal red nucleus morphology (1)
